extracellular negative regulation of signal transduction
Homo sapiens, Gene Ontology annotations

Any negative regulation of signal transduction that takes place in extracellular region.

Identifier: GO:1900116
Synonyms: down regulation of signal transduction in extracellular region; down-regulation of signal transduction in extracellular region; downregulation of signal transduction in extracellular region; negative regulation of signaling pathway in extracellular region; negative regulation of signalling pathway in extracellular region
Parent terms: is a negative regulation of signal transduction; is a extracellular regulation of signal transduction
Aspect: biological process
Evidence codes: IDA direct assay; TAS traceable author statement

Genes annotated directly (2):
- LRPAP1 (LDL receptor related protein associated protein 1): involved in, TAS (has input LRP1) PMID:14645246
- ZNF653 (zinc finger protein 653): involved in, IDA PMID:12920234
